Gene set: TG(20:3(5Z,8Z,11Z)/18:2(9Z,12Z)/18:3(6Z,9Z,12Z))
Species: Homo sapiens
Database: Harmonizome dataset HMDB Metabolites of Enzymes
Link: http://www.hmdb.ca/metabolites/HMDB51143
Set type: metabolite
Association: protein-metabolite associations by manual literature curation
Measurement: association by literature curation

Genes (34):
- APOA1 (apolipoprotein A1)
- APOA4 (apolipoprotein A4)
- APOA5 (apolipoprotein A5)
- APOB (apolipoprotein B)
- APOC3 (apolipoprotein C3)
- APOE (apolipoprotein E)
- CD36 (CD36 molecule (CD36 blood group))
- CEL (carboxyl ester lipase)
- CES1 (carboxylesterase 1)
- CETP (cholesteryl ester transfer protein)
- CPT1A (carnitine palmitoyltransferase 1A)
- CPT1B (carnitine palmitoyltransferase 1B)
- CPT2 (carnitine palmitoyltransferase 2)
- DGAT1 (diacylglycerol O-acyltransferase 1)
- DGAT2 (diacylglycerol O-acyltransferase 2)
- LIPA (lipase A, lysosomal acid type)
- LIPC (lipase C, hepatic type)
- LIPE (lipase E, hormone sensitive type)
- LIPF (lipase F, gastric type)
- LIPG (lipase G, endothelial type)
- LPL (lipoprotein lipase)
- MGLL (monoglyceride lipase)
- MOGAT1 (monoacylglycerol O-acyltransferase 1)
- MOGAT2 (monoacylglycerol O-acyltransferase 2)
- MOGAT3 (monoacylglycerol O-acyltransferase 3)
- MTTP (microsomal triglyceride transfer protein)
- P4HB (prolyl 4-hydroxylase subunit beta)
- PLB1 (phospholipase B1)
- PNLIP (pancreatic lipase)
- PNLIPRP1 (pancreatic lipase related protein 1)
- PNLIPRP2 (pancreatic lipase related protein 2 (gene/pseudogene))
- PNPLA3 (patatin like domain 3, 1-acylglycerol-3-phosphate O-acyltransferase)
- PNPLA4 (patatin like domain 4, phospholipase and triacylglycerol lipase)
- SLC27A1 (solute carrier family 27 member 1)
